Organism: Homo sapiens
Source: Harmonizome dataset HMDB Metabolites of Enzymes
Set type: metabolite
Association: protein-metabolite associations by manual literature curation
Measurement: association by literature curation

Genes (80):
ACAP1, ASAP1, ATP10A, ATP10B, ATP10D, ATP11A, ATP11B, ATP11C, ATP8A1, ATP8A2, ATP8B1, ATP8B2, ATP8B3, ATP8B4, ATP9A, CAVIN2, INPP5D, INPPL1, PIGA, PIGB, PIGC, PIGF, PIGG, PIGH, PIGL,
PIGM, PIGN, PIGO, PIGQ, PIGS, PIGT, PIGU, PIGV, PIGW, PIGX, PIGY, PIGZ, PIK3C3, PIK3CA, PIK3CB, PIK3CD, PIK3CG, PIP4P1, PIP4P2, PISD, PITPNA, PITPNB, PITPNC1, PITPNM1, PITPNM2,
PITPNM3, PLA1A, PLCB1, PLCB2, PLCB3, PLCB4, PLCD1, PLCD3, PLCD4, PLCE1, PLCG1, PLCG2, PLCH1, PLCH2, PLCXD1, PLCXD2, PLCXD3, PLCZ1, PLEKHA8, PLSCR1, PLSCR2, PLSCR3, PLSCR4, PLSCR5, PLTP,
PREX1, PTDSS1, PTDSS2, PTEN, TPTE2

Gene list: PIP(18:1(11Z)/18:1(9Z))
Link: http://www.hmdb.ca/metabolites/HMDB09962
